# USB1

Organism: Homo sapiens
Source: miEAA, NPInter precursor

microRNAs (2):
- hsa-mir-107
- hsa-mir-26a-1
